Organism: Homo sapiens
Source: miEAA, miRPathDB WikiPathways mature

microRNAs (16):
hsa-miR-1184, hsa-miR-148a-3p, hsa-miR-152-3p, hsa-miR-16-2-3p, hsa-miR-195-3p, hsa-miR-216a-5p, hsa-miR-221-3p, hsa-miR-31-3p, hsa-miR-4660, hsa-miR-497-5p, hsa-miR-5047, hsa-miR-548p, hsa-miR-652-3p, hsa-miR-6795-5p, hsa-miR-6887-5p, hsa-miR-7109-5p

microRNA set: exRNA mechanism of action and biogenesis
